Organism: Homo sapiens
Source: Enrichr library Virus-Host PPI P-HIPSTer 2020
Set type: human proteins that interact, or are predicted to interact, with a virus or viral protein
Resource: http://phipster.org/

Genes (113):
- ABL1 (ABL proto-oncogene 1, non-receptor tyrosine kinase)
- ANXA6 (annexin A6)
- APLP1 (amyloid beta precursor like protein 1)
- APP (amyloid beta precursor protein)
- ATM (ATM serine/threonine kinase)
- B2M (beta-2-microglobulin)
- BAG3 (BAG cochaperone 3)
- BRCA1 (BRCA1 DNA repair associated)
- CALM1 (calmodulin 1)
- CD8B (CD8 subunit beta)
- CDC23 (cell division cycle 23)
- CDK2 (cyclin dependent kinase 2)
- CSNK2A1 (casein kinase 2 alpha 1)
- CTNNB1 (catenin beta 1)
- CYGB (cytoglobin)
- DMD (dystrophin)
- DST (dystonin)
- DUSP5 (dual specificity phosphatase 5)
- DYNC1H1 (dynein cytoplasmic 1 heavy chain 1)
- EGFR (epidermal growth factor receptor)
- EP300 (EP300 lysine acetyltransferase)
- ERBB2 (erb-b2 receptor tyrosine kinase 2)
- ERBB3 (erb-b2 receptor tyrosine kinase 3)
- ESR1 (estrogen receptor 1)
- EZR (ezrin)
- FGB (fibrinogen beta chain)
- FN1 (fibronectin 1)
- FTH1 (ferritin heavy chain 1)
- GRAPL (GRB2 related adaptor protein like)
- GRB2 (growth factor receptor bound protein 2)
- GRIN1 (glutamate ionotropic receptor NMDA type subunit 1)
- GSK3B (glycogen synthase kinase 3 beta)
- H2AC11 (H2A clustered histone 11)
- H2AC14 (H2A clustered histone 14)
- H2AC18 (H2A clustered histone 18)
- H2AC20 (H2A clustered histone 20)
- H2AC4 (H2A clustered histone 4)
- H2AC7 (H2A clustered histone 7)
- H2AX (H2A.X variant histone)
- H2AZ2 (H2A.Z variant histone 2)
- H2BC21 (H2B clustered histone 21)
- H2BC3 (H2B clustered histone 3)
- H2BW1 (H2B.W histone 1)
- H2BW2 (H2B.W histone 2)
- H4C1 (H4 clustered histone 1)
- HSPA4 (heat shock protein family A (Hsp70) member 4)
- HSPA5 (heat shock protein family A (Hsp70) member 5)
- HSPA8 (heat shock protein family A (Hsp70) member 8)
- ICOS (inducible T cell costimulator)
- IFIT1B (interferon induced protein with tetratricopeptide repeats 1B)
- ING2 (inhibitor of growth family member 2)
- IQUB (IQ motif and ubiquitin domain containing)
- ITGA4 (integrin subunit alpha 4)
- ITSN1 (intersectin 1)
- JAML (junction adhesion molecule like)
- KALRN (kalirin RhoGEF kinase)
- MACF1 (microtubule actin crosslinking factor 1)
- MACROH2A1 (macroH2A.1 histone)
- MACROH2A2 (macroH2A.2 histone)
- MGST3 (microsomal glutathione S-transferase 3)
- MPZL3 (myelin protein zero like 3)
- MSN (moesin)
- MTSS2 (MTSS I-BAR domain containing 2)
- MXRA8 (matrix remodeling associated 8)
- NCAN (neurocan)
- NPHP3 (nephrocystin 3)
- NPM1 (nucleophosmin 1)
- PDCD1 (programmed cell death 1)
- PEX5 (peroxisomal biogenesis factor 5)
- PIK3R3 (phosphoinositide-3-kinase regulatory subunit 3)
- PKM (pyruvate kinase M1/2)
- PLCB4 (phospholipase C beta 4)
- PLEKHH3 (pleckstrin homology, MyTH4 and FERM domain containing H3)
- PRPF6 (pre-mRNA processing factor 6)
- PXN (paxillin)
- RAD23B (RAD23 nucleotide excision repair protein B)
- RPS6KC1 (ribosomal protein S6 kinase C1)
- RPS6KL1 (ribosomal protein S6 kinase like 1)
- SCN2B (sodium voltage-gated channel beta subunit 2)
- SCN3B (sodium voltage-gated channel beta subunit 3)
- SFN (stratifin)
- SGTA (small glutamine rich tetratricopeptide repeat co-chaperone alpha)
- SIGLEC15 (sialic acid binding Ig like lectin 15)
- SIN3A (SIN3 transcription regulator family member A)
- SPTA1 (spectrin alpha, erythrocytic 1)
- SPTBN5 (spectrin beta, non-erythrocytic 5)
- SRC (SRC proto-oncogene, non-receptor tyrosine kinase)
- SRMS (src-related kinase lacking C-terminal regulatory tyrosine and N-terminal myristylation sites)
- STAT1 (signal transducer and activator of transcription 1)
- STAT3 (signal transducer and activator of transcription 3)
- STAT5A (signal transducer and activator of transcription 5A)
- STIP1 (stress induced phosphoprotein 1)
- SUMO2 (small ubiquitin like modifier 2)
- TREM2 (triggering receptor expressed on myeloid cells 2)
- TRGV3 (T cell receptor gamma variable 3)
- TTN (titin)
- UBC (ubiquitin C)
- UBD (ubiquitin like modifier D)
- UBQLN3 (ubiquilin 3)
- ULK3 (unc-51 like kinase 3)
- VCAM1 (vascular cell adhesion molecule 1)
- VEGFB (vascular endothelial growth factor B)
- VPREB3 (V-set pre-B cell surrogate light chain 3)
- VPS4A (vacuolar protein sorting 4 homolog A)
- VSTM2B (V-set and transmembrane domain containing 2B)
- VSTM4 (V-set and transmembrane domain containing 4)
- WDR19 (WD repeat domain 19)
- YWHAB (tyrosine 3-monooxygenase/tryptophan 5-monooxygenase activation protein beta)
- YWHAE (tyrosine 3-monooxygenase/tryptophan 5-monooxygenase activation protein epsilon)
- YWHAG (tyrosine 3-monooxygenase/tryptophan 5-monooxygenase activation protein gamma)
- YWHAH (tyrosine 3-monooxygenase/tryptophan 5-monooxygenase activation protein eta)
- YWHAQ (tyrosine 3-monooxygenase/tryptophan 5-monooxygenase activation protein theta)
- YWHAZ (tyrosine 3-monooxygenase/tryptophan 5-monooxygenase activation protein zeta)

Gene list: Mumps virus strain Jeryl Lynn phosphoprotein (gene: P)
